# TBP-class protein binding

Organism: Candida tropicalis MYA-3404
Source: Gene Ontology annotations
Aspect: molecular function
Evidence codes: IEA electronic annotation

Binding to a member of the class of TATA-binding proteins (TBP), including any of the TBP-related factors (TRFs).

Genes annotated directly (3):
- BRF1 (transcription factor TFIIIB subunit): enables, IEA
- SUA71 (transcription factor TFIIB): enables, IEA
- SUA72 (Sua72p): enables, IEA

Identifier: GO:0017025
Parent terms: is a general transcription initiation factor binding
